nuclear receptor coactivator activity
Homo sapiens, Harmonizome dataset GO Molecular Function Annotations 2023

The function of a transcription cofactor that activates transcription in conjuction with a ligand-dependent nuclear receptor from a RNA polymerase II promoter; does not bind DNA itself. (Gene Ontology, GO_0030374)

Link: http://amigo.geneontology.org/amigo/term/GO:0030374
Set type: molecular function
Association: gene-molecular function associations from curated gene annotations
Measurement: association by literature curation

Genes (51):
- ACTN1 (actinin alpha 1)
- ACTN4 (actinin alpha 4)
- ATXN7L3 (ataxin 7 like 3)
- BRD8 (bromodomain containing 8)
- BUD31 (BUD31 spliceosome associated protein)
- CALCOCO1 (calcium binding and coiled-coil domain 1)
- CARM1 (coactivator associated arginine methyltransferase 1)
- CCAR1 (cell division cycle and apoptosis regulator 1)
- CCDC62 (coiled-coil domain containing 62)
- CNOT6 (CCR4-NOT transcription complex subunit 6)
- CNOT9 (CCR4-NOT transcription complex subunit 9)
- DCAF6 (DDB1 and CUL4 associated factor 6)
- ELK1 (ETS transcription factor ELK1)
- ENY2 (ENY2 transcription and export complex 2 subunit)
- ETS1 (ETS proto-oncogene 1, transcription factor)
- FGF2 (fibroblast growth factor 2)
- HELZ2 (helicase with zinc finger 2)
- HMGA1 (high mobility group AT-hook 1)
- KDM1A (lysine demethylase 1A)
- MED1 (mediator complex subunit 1)
- MED12 (mediator complex subunit 12)
- MED13 (mediator complex subunit 13)
- MED14 (mediator complex subunit 14)
- MED17 (mediator complex subunit 17)
- MED22 (mediator complex subunit 22)
- MED30 (mediator complex subunit 30)
- MED4 (mediator complex subunit 4)
- NCOA1 (nuclear receptor coactivator 1)
- NCOA2 (nuclear receptor coactivator 2)
- NCOA3 (nuclear receptor coactivator 3)
- NCOA6 (nuclear receptor coactivator 6)
- NCOA7 (nuclear receptor coactivator 7)
- PKN1 (protein kinase N1)
- PPARGC1A (PPARG coactivator 1 alpha)
- PPARGC1B (PPARG coactivator 1 beta)
- PPRC1 (PPARG related coactivator 1)
- PRKCB (protein kinase C beta)
- PSMC3IP (PSMC3 interacting protein)
- RBM14 (RNA binding motif protein 14)
- RNF4 (ring finger protein 4)
- SFR1 (SWI5 dependent homologous recombination repair protein 1)
- SOX9 (SRY-box transcription factor 9)
- SS18 (SS18 subunit of BAF chromatin remodeling complex)
- TACC1 (transforming acidic coiled-coil containing protein 1)
- THRAP3 (thyroid hormone receptor associated protein 3)
- TMF1 (TATA element modulatory factor 1)
- TRERF1 (transcriptional regulating factor 1)
- USP22 (ubiquitin specific peptidase 22)
- WDR77 (WD repeat domain 77)
- ZMIZ1 (zinc finger MIZ-type containing 1)
- ZMIZ2 (zinc finger MIZ-type containing 2)
